presynaptic endocytic zone membrane
Macaca mulatta, Gene Ontology annotations

The region of the presynaptic membrane that is part of the presynaptic endocytic zone - where synaptic vesicles are endocytosed and recycled following release.

Identifier: GO:0098835
Parent terms: is a synaptic membrane; part of presynaptic membrane; part of presynaptic endocytic zone
Child terms with annotated genes: extrinsic component of presynaptic endocytic zone membrane (4)
Aspect: cellular component
Evidence codes: IEA electronic annotation

Genes annotated directly (1):
- CLTC (clathrin heavy chain): is active in, IEA

Further genes annotated to more specific terms (4):
LOC703257 PICALM SNAP91 DNAJC6
